GO term: regulation of establishment of cell polarity
Species: Aspergillus nidulans FGSC A4
Database: Gene Ontology annotations
Description: Any process that modulates the frequency, rate or extent of establishment of cell polarity.
Identifier: GO:2000114
Synonyms: regulation of cell polarization
Parent terms: is a regulation of establishment or maintenance of cell polarity
Regulates: regulates establishment of cell polarity
Aspect: biological process
Evidence codes: IEA electronic annotation

Genes annotated directly (1):
- ANIA_04685 (putative RAS small monomeric GTPase (Rsr1)): involved in, IEA
